positive regulation of lipid biosynthetic process (GO:0046889)
Homo sapiens, miEAA, GO Annotations indirect mature

microRNAs (421):
hsa-miR-548au-5p, hsa-miR-3671, hsa-miR-660-3p, hsa-miR-664b-3p, hsa-miR-567, hsa-miR-412-3p, hsa-miR-124-3p, hsa-miR-548b-5p, hsa-miR-513a-3p, hsa-miR-6809-3p, hsa-miR-6756-5p, hsa-miR-656-3p, hsa-miR-302d-3p, hsa-miR-3177-5p, hsa-miR-4524a-5p, hsa-miR-3185, hsa-miR-5194, hsa-miR-708-5p, hsa-miR-6738-5p, hsa-miR-6763-5p, hsa-miR-548aq-5p, hsa-miR-3681-3p, hsa-miR-190a-3p, hsa-miR-4524b-5p, hsa-miR-1185-1-3p,
hsa-miR-6766-5p, hsa-miR-4426, hsa-miR-423-5p, hsa-miR-6857-5p, hsa-miR-1233-5p, hsa-miR-10b-5p, hsa-miR-637, hsa-miR-216a-3p, hsa-miR-6500-5p, hsa-miR-577, hsa-miR-3908, hsa-miR-4482-3p, hsa-miR-330-5p, hsa-miR-3163, hsa-miR-548e-5p, hsa-miR-526b-5p, hsa-miR-193b-3p, hsa-miR-544a, hsa-miR-33a-5p, hsa-miR-5696, hsa-miR-4728-5p, hsa-miR-6810-5p, hsa-miR-378i, hsa-miR-30c-2-3p, hsa-miR-520d-3p,
hsa-miR-548l, hsa-miR-373-3p, hsa-miR-95-5p, hsa-miR-496, hsa-miR-4422, hsa-miR-6881-3p, hsa-miR-4438, hsa-miR-6089, hsa-miR-4757-3p, hsa-miR-363-3p, hsa-miR-218-5p, hsa-miR-6807-5p, hsa-miR-192-5p, hsa-miR-5580-3p, hsa-miR-503-5p, hsa-miR-494-3p, hsa-miR-654-3p, hsa-miR-9-3p, hsa-miR-199a-3p, hsa-miR-4772-5p, hsa-miR-1183, hsa-miR-518c-5p, hsa-miR-422a, hsa-miR-185-5p, hsa-miR-520e-3p,
hsa-miR-4666a-5p, hsa-miR-664a-3p, hsa-miR-542-3p, hsa-miR-877-3p, hsa-miR-378f, hsa-miR-4653-3p, hsa-miR-4287, hsa-miR-99b-5p, hsa-miR-8064, hsa-miR-576-5p, hsa-miR-548h-5p, hsa-miR-520c-3p, hsa-miR-103a-3p, hsa-miR-3188, hsa-miR-6867-5p, hsa-miR-362-3p, hsa-miR-548j-5p, hsa-miR-4789-5p, hsa-miR-3941, hsa-miR-466, hsa-miR-1-3p, hsa-miR-520b-3p, hsa-miR-6835-3p, hsa-miR-548i, hsa-miR-5582-3p,
hsa-miR-6874-5p, hsa-miR-138-5p, hsa-miR-6760-5p, hsa-miR-548az-3p, hsa-miR-4726-5p, hsa-miR-6883-5p, hsa-miR-4763-5p, hsa-miR-4657, hsa-miR-7110-3p, hsa-miR-4742-3p, hsa-miR-6838-5p, hsa-miR-4643, hsa-miR-5697, hsa-miR-188-5p, hsa-miR-148b-3p, hsa-miR-106b-5p, hsa-miR-1185-2-3p, hsa-miR-130a-3p, hsa-miR-5006-5p, hsa-miR-302e, hsa-miR-378b, hsa-miR-144-3p, hsa-miR-15a-5p, hsa-miR-1226-5p, hsa-miR-6868-3p,
hsa-miR-5196-3p, hsa-miR-4327, hsa-miR-451a, hsa-miR-450a-2-3p, hsa-miR-4647, hsa-miR-18a-5p, hsa-miR-548a-5p, hsa-miR-6780b-5p, hsa-miR-6808-5p, hsa-miR-1305, hsa-miR-105-5p, hsa-miR-18b-5p, hsa-miR-6799-5p, hsa-miR-511-3p, hsa-miR-6817-3p, hsa-miR-199a-5p, hsa-miR-4662b, hsa-miR-548t-3p, hsa-miR-7151-3p, hsa-miR-6134, hsa-miR-18a-3p, hsa-miR-1306-5p, hsa-miR-4725-3p, hsa-miR-1277-5p, hsa-miR-101-3p,
hsa-miR-3925-5p, hsa-miR-100-5p, hsa-miR-181b-5p, hsa-miR-627-3p, hsa-miR-519d-3p, hsa-miR-6878-5p, hsa-miR-4683, hsa-miR-4302, hsa-miR-433-3p, hsa-miR-497-5p, hsa-miR-6894-3p, hsa-miR-372-3p, hsa-miR-320a-3p, hsa-miR-3175, hsa-miR-559, hsa-miR-22-3p, hsa-miR-5590-3p, hsa-miR-4649-3p, hsa-miR-548ar-3p, hsa-miR-3145-5p, hsa-miR-1224-5p, hsa-miR-3978, hsa-miR-200b-3p, hsa-miR-196b-5p, hsa-miR-1297,
hsa-miR-4651, hsa-miR-7847-3p, hsa-miR-192-3p, hsa-miR-8085, hsa-miR-548c-5p, hsa-miR-579-3p, hsa-miR-4252, hsa-miR-6734-5p, hsa-miR-372-5p, hsa-miR-149-3p, hsa-miR-125a-5p, hsa-miR-381-3p, hsa-miR-6866-3p, hsa-miR-4271, hsa-miR-4699-5p, hsa-miR-27b-3p, hsa-miR-548am-5p, hsa-miR-2110, hsa-miR-6757-5p, hsa-miR-548ae-5p, hsa-miR-548aj-5p, hsa-miR-15b-5p, hsa-miR-195-5p, hsa-miR-4779, hsa-miR-129-5p,
hsa-miR-186-5p, hsa-miR-378e, hsa-miR-5589-5p, hsa-miR-7853-5p, hsa-miR-940, hsa-miR-4491, hsa-miR-5681b, hsa-miR-548aa, hsa-miR-548w, hsa-miR-8485, hsa-miR-4764-5p, hsa-miR-7515, hsa-miR-29a-5p, hsa-miR-548e-3p, hsa-miR-33b-5p, hsa-miR-378d, hsa-miR-513a-5p, hsa-miR-340-5p, hsa-miR-3689d, hsa-miR-4722-5p, hsa-miR-3191-5p, hsa-miR-183-3p, hsa-miR-1247-3p, hsa-miR-6778-5p, hsa-miR-548aw,
hsa-miR-6788-5p, hsa-miR-217-5p, hsa-miR-1914-3p, hsa-miR-548ar-5p, hsa-miR-4465, hsa-miR-4802-3p, hsa-miR-3150a-3p, hsa-miR-374b-3p, hsa-miR-335-3p, hsa-miR-548ak, hsa-miR-297, hsa-miR-619-5p, hsa-miR-204-5p, hsa-let-7a-3p, hsa-miR-4689, hsa-miR-329-5p, hsa-miR-6833-3p, hsa-miR-6824-3p, hsa-miR-3924, hsa-miR-519d-5p, hsa-miR-4768-5p, hsa-miR-141-3p, hsa-miR-211-5p, hsa-miR-4789-3p, hsa-miR-432-3p,
hsa-miR-548x-5p, hsa-miR-3692-3p, hsa-miR-548d-5p, hsa-miR-15b-3p, hsa-let-7b-3p, hsa-miR-4753-3p, hsa-miR-744-5p, hsa-miR-4640-5p, hsa-miR-330-3p, hsa-miR-4666a-3p, hsa-miR-4424, hsa-miR-548f-5p, hsa-miR-548av-5p, hsa-miR-300, hsa-miR-32-3p, hsa-miR-6873-3p, hsa-miR-519c-3p, hsa-miR-26a-5p, hsa-miR-329-3p, hsa-miR-20b-5p, hsa-miR-215-5p, hsa-miR-326, hsa-miR-184, hsa-miR-365a-3p, hsa-miR-5011-5p,
hsa-let-7f-1-3p, hsa-miR-942-3p, hsa-miR-365b-3p, hsa-miR-125b-5p, hsa-miR-6893-5p, hsa-miR-6834-5p, hsa-miR-128-3p, hsa-miR-205-5p, hsa-miR-520a-3p, hsa-miR-607, hsa-miR-548at-5p, hsa-miR-4672, hsa-miR-6716-5p, hsa-miR-7159-3p, hsa-miR-8054, hsa-miR-548ap-3p, hsa-miR-19b-3p, hsa-miR-3184-5p, hsa-miR-6507-5p, hsa-miR-548o-5p, hsa-miR-625-3p, hsa-miR-206, hsa-miR-495-3p, hsa-miR-4696, hsa-miR-193a-5p,
hsa-miR-548ap-5p, hsa-miR-6504-3p, hsa-miR-6785-5p, hsa-miR-512-3p, hsa-miR-302b-3p, hsa-miR-1468-3p, hsa-miR-3650, hsa-miR-34b-5p, hsa-miR-548k, hsa-miR-143-3p, hsa-miR-3606-3p, hsa-let-7c-5p, hsa-miR-122-5p, hsa-miR-608, hsa-miR-4638-3p, hsa-miR-4731-5p, hsa-miR-7151-5p, hsa-miR-3919, hsa-miR-6792-3p, hsa-miR-93-5p, hsa-miR-16-5p, hsa-miR-6506-5p, hsa-miR-361-3p, hsa-miR-5692a, hsa-miR-4735-5p,
hsa-miR-130b-5p, hsa-miR-19a-3p, hsa-miR-6851-5p, hsa-miR-410-3p, hsa-miR-101-5p, hsa-miR-34b-3p, hsa-miR-613, hsa-miR-98-3p, hsa-miR-548as-5p, hsa-miR-382-3p, hsa-miR-520h, hsa-miR-4286, hsa-miR-4760-5p, hsa-miR-133b, hsa-miR-26a-1-3p, hsa-miR-4691-5p, hsa-miR-6794-3p, hsa-miR-578, hsa-miR-526b-3p, hsa-miR-548bb-5p, hsa-miR-4326, hsa-miR-1322, hsa-miR-26b-5p, hsa-miR-432-5p, hsa-miR-646,
hsa-miR-142-5p, hsa-miR-4760-3p, hsa-miR-513c-3p, hsa-miR-6797-5p, hsa-miR-20a-5p, hsa-miR-6731-5p, hsa-miR-99a-5p, hsa-miR-335-5p, hsa-miR-182-5p, hsa-miR-383-5p, hsa-miR-4755-3p, hsa-miR-4735-3p, hsa-miR-34a-5p, hsa-miR-582-5p, hsa-miR-130b-3p, hsa-miR-548ab, hsa-miR-6503-3p, hsa-miR-603, hsa-miR-203a-3p, hsa-miR-1827, hsa-miR-4768-3p, hsa-miR-17-5p, hsa-miR-302a-3p, hsa-miR-9-5p, hsa-miR-548ad-5p,
hsa-miR-150-5p, hsa-miR-4633-3p, hsa-miR-378c, hsa-miR-424-5p, hsa-miR-548ay-5p, hsa-miR-155-5p, hsa-miR-2681-5p, hsa-miR-548a-3p, hsa-miR-1908-5p, hsa-miR-3688-3p, hsa-miR-378a-3p, hsa-miR-548g-5p, hsa-miR-4685-3p, hsa-miR-548f-3p, hsa-miR-106a-5p, hsa-miR-185-3p, hsa-miR-8061, hsa-miR-6513-3p, hsa-miR-378h, hsa-miR-376a-5p, hsa-miR-6749-3p, hsa-miR-409-3p, hsa-miR-6764-3p, hsa-miR-126-3p, hsa-miR-5089-5p,
hsa-miR-6880-5p, hsa-miR-4263, hsa-miR-374b-5p, hsa-let-7f-2-3p, hsa-miR-27a-5p, hsa-miR-6768-5p, hsa-miR-574-5p, hsa-miR-21-5p, hsa-miR-548y, hsa-miR-520g-3p, hsa-miR-27a-3p, hsa-miR-4762-3p, hsa-miR-3124-3p, hsa-miR-224-5p, hsa-miR-1224-3p, hsa-miR-302c-3p, hsa-miR-6832-3p, hsa-miR-5193, hsa-miR-1249-5p, hsa-miR-30c-1-3p, hsa-miR-4670-3p
